Organism: Danio rerio
Source: Alliance of Genome Resources disease annotations
Evidence codes: IEA electronic annotation

Associated genes (7):
- mvdb (mevalonate (diphospho) decarboxylase b): implicated via orthology, IEA based on MVD (Hsa)
- mvk (mevalonate kinase): implicated via orthology, IEA based on MVK (Hsa)
- slc17a9b (solute carrier family 17 member 9b): implicated via orthology, IEA based on SLC17A9 (Hsa)
- slc17a9a (solute carrier family 17 member 9a): implicated via orthology, IEA based on SLC17A9 (Hsa)
- mvda (mevalonate (diphospho) decarboxylase a): implicated via orthology, IEA based on MVD (Hsa)
- fdps (farnesyl diphosphate synthase (farnesyl pyrophosphate synthetase, dimethylallyltranstransferase, geranyltranstransferase)): implicated via orthology, IEA based on FDPS (Hsa)
- pmvk (phosphomevalonate kinase): implicated via orthology, IEA based on PMVK (Hsa)

Disease: porokeratosis
A heritable disorder of faulty keratinization characterized by the proliferation of abnormal clones of KERATINOCYTES and lesions showing varying atrophic patches surrounded by an elevated, keratotic border. These keratotic lesions can progress to overt cutaneous neoplasm. Several clinical variants are recognized, including porokeratosis of Mibelli, linear porokeratosis, disseminated superficial actinic porokeratosis, palmoplantar porokeratosis, and punctate porokeratosis.
Identifier: DOID:3805
Synonyms: disseminated superficial actinic porokeratosis; linear porokeratosis; palmoplantar porokeratosis; punctate porokeratosis
Parent terms: is a keratosis; is a Genetic Skin Diseases
